Module: M15.95
Species: Homo sapiens
Database: BloodGen3 blood transcription modules
Module aggregate: A7
Method: co-expression across 16 blood transcriptome conditions

Genes (18):
ACO2, ARHGEF1, ARSA, CDK11B, GPS1, HLA-DRB4, KCTD2, LOC220686, LOC644590, LOC650909, MTMR14, NOMO1, PLEC, PRRC2A, PTGES2, RELA, SLC38A10, SMARCC2
